Organism: Drosophila melanogaster
Source: FlyEnrichr library GO Biological Process GeneRIF
Set type: genes linked to the term through PubMed papers that mention both

Genes (19):
- AGO1 (Argonaute-1)
- BRWD3 (BRWD3)
- chinmo (Chronologically inappropriate morphogenesis)
- Dad (Daughters against dpp)
- dpp (decapentaplegic)
- EcR (Ecdysone receptor)
- InR (Insulin-like receptor)
- larp (La related protein)
- myo (myoglianin)
- Nmnat (Nicotinamide mononucleotide adenylyltransferase)
- Notum (notum)
- PGRP-LF (Peptidoglycan recognition protein LF)
- PlexA (Plexin A)
- prd (paired)
- Rap1 (Rap1 GTPase)
- san (separation anxiety)
- Ubx (Ultrabithorax)
- vtd (verthandi)
- wg (wingless)

Set: negative regulation of cell growth (GO:0030308)
